THRB human tf ARCHS4 coexpression
Homo sapiens, Enrichr library ARCHS4 TFs Coexp

Set type: genes whose expression correlates most with the named gene across public RNA-seq samples
Resource: http://amp.pharm.mssm.edu/archs4

Genes (299):
KCNA1, VXN, NDRG2, ARHGEF37, LYNX1, SNAP91, RNF122, CNDP1, KCTD1, TTLL7, EEF1B2P6, CAMK2A, MTURN, PNMA8B, MAP1A, C12orf42, SLC12A5, CALM1, OFD1P6Y, ZNF365, RP11-174O3.3, ATP2B3, LONRF2, DPP6, DNAJC6,
PRKCE, KCNC2, ARHGEF4, LGI3, PSD3, OPCML, AK5, ASB10, CTD-3066C23.1, CDK5R2, SLC6A17, BSN, PPARA, STOML1, NEGR1, KCNJ3, NAPB, ROPN1B, ETNPPL, DOCK3, RAB3A, FRMPD4, ARHGEF9, TMPRSS11GP, SEPTIN5,
AC007365.4, CAMK2N1, PRSS46P, SLC17A7, ZNF26, ZNF688, KNDC1, RP11-795A2.2, CADM2, SAMD14, PCDHGC5, CAMK2B, SPTBN4, NALCN, PLCB1, RUNDC3A, PGBD5, ADAMTSL3, ATP2B2, GPC5, OSBPL1A, TUBA8, TEF, NRGN, GRIN1,
KIAA0513, ARHGAP32, PEX5L, OR2AT4, PPP2R2C, SIX3, HTATSF1P1, FITM2, CHN1, CAMTA1, GABBR2, STXBP5L, ANK3, ST8SIA5, ADCY1, SCN8A, KIAA1549L, SULT4A1, RP11-708L7.9, AC091493.1, DLG2, FADS3, SHOX, CALM3, SCAMP5,
ASPNAT, NDUFS5P1, SCN3B, VSNL1, CPLX2, MRTFB, PACSIN1, MARVELD2, LRTM2, PLA2G12A, GBP1P1, RBFOX1, SETP14, GP6, KCNJ9, CHRM5, OSBPL6, RP5-928E24.4, BTBD7P1, STX1B, PDE11A, CACNG3, RIC8B, SLC1A2, MTHFD2P1,
NMNAT2, IMPDH1P6, SCN2B, RAB12, ATRNL1, SEC14L5, WHAMMP2, KCNJ4, SLC4A10, KCNA2, KCNS1, RP11-379K17.5, FN3K, NRBF2P5, MTND4P14, CTD-2265D6.2, RP11-311B14.1, CDKL1, RPH3A, VN1R51P, CREG2, SYN2, TPPP, NKX6-2, CHRM1,
MEF2C, UNC13C, ST8SIA3, OLFM1, FAM184B, RHOBTB1, SLC25A48, FAM163B, CABP1, ZNF333, DIRAS2, CDKN1C, NPTXR, CA11, CTXN3, GPM6A, CDKL5, TMOD2, PCNX2, TTC39B, PRRG3, FAM131A, CFAP251, FAXDC2, OLFM5P,
MARVELD3, TMEM130, CIMIP6, DNM1, GPR26, SYP, SNPH, TSPAN7, MAST4, RIMS3, SV2B, FAIM2, GABRA1, RP11-451G4.2, SLC6A7, KCNT1, PHB1P8, UNC80, UNC13A, PRKAR1B, ELOVL7, GFOD1, DOC2A, KCND3, DYNLT4,
DLGAP1, HSPA8P9, KCNB1, KCNS2, CACNB4, RAPGEF4, CIPC, ARHGDIG, RP3-499B10.3, RBFOX3, SCN1B, SYN1, UNC5A, IDS, SLC24A2, GABRA4, PHF24, VAMP2, MFAP1P1, SLITRK4, KIF5A, ARHGEF12, PSD, RP5-1187M17.10, GRIN2A,
CTD-2062F14.2, GRM5, NDRG4, LIPH, PTPRT, ATP6AP1L, RPS4XP21, HPCAL4, IQSEC3, CCK, RP11-93O17.2, ALDH6A1, CASKIN1, RILPL1, PRRT2, RCAN2, RP11-423F24.3, KLHL34, FBXL17, KCNIP1, LPIN3, NCDN, TRIM41, SPATA4, RPGRIP1,
HPCA, SCN2A, GNAO1, ATP1B1, SYNPR, PCDHB1, AKAP6, ADAM22, SRCIN1, JPH4, DMAC2L, ATP1A3, RGN, HNRNPA1P40, SLITRK5, MAPK8IP2, KSR2, NGEF, DNM3, KALRN, SLC25A23, PRKN, CNKSR2, PCLO, HCN1,
FRRS1L, ANKS1B, INSYN1, CLIP3, CYCSP34, HMGN1P14, STXBP1, KCNH1, SNAP25, SLC8A2, VSTM2A, ATP5F1AP1, HEPACAM, CALB2, PHYHIP, DDN, KCNH5, RAB6B, RASGRF1, VN1R1, SYT1, SNCB, ATP9A, ARNT2
